# spermatic granuloma

Organism: Mus musculus (genes given as human orthologs)
Source: Harmonizome dataset MPO Gene-Phenotype Associations
Set type: phenotype
Association: gene-phenotype associations from phenotyping studies of knockout mice
Measurement: association by various assays depending on phenotype

a granulomatous nodular lesion that appears in the region of epididymis and can be large enough to totally occlude the epididymal lumen; sperm granulomas are rounded or irregular in shape, and contain dense aggregates of immune cells and degenerating sperm resulting from an autoimmune response against sperm-associated antigens exposed following biochemical or surgical insult (e.g. vasectomy) to the epididymal epithelium (Mammalian Phenotype Ontology, MP_0009824)

Genes (2):
ESR1, MFGE8

Link: http://www.informatics.jax.org/searches/Phat.cgi?id=MP:0009824
